spermatogenic failure 63
Mus musculus, Alliance of Genome Resources disease annotations

A spermatogenic failure characterized by male infertility due to severe oligozoospermia with markedly reduced progressive sperm motility that has material basis in homozygous or compound heterozygous mutation in the RPL10L gene on chromosome 14q21.2.

Identifier: DOID:0112356
Synonyms: SPGF63
Parent terms: is a autosomal recessive disease; is a spermatogenic failure
Evidence codes: IEA electronic annotation

Associated genes (1):
- Rpl10l (ribosomal protein L10-like): implicated via orthology, IEA based on RPL10L (Hsa)
